Organism: Homo sapiens
Source: Harmonizome dataset SynGO Synaptic Gene Annotations
Set type: biological term
Association: gene-biological terms associations from curated gene annotations
Measurement: association by literature curation

Genes (50):
CTNND1, TANC1, S100G, NR3C2, EXOC4, ACTN2, AKAP5, CTNNA2, BCR, WWC1, IQSEC2, DLG1, GAPDH, FAM81A, DLGAP1, SIPA1L2, SHANK3, CTNNB1, LIN7B, TANC2, DLGAP2, CFL1, ANKS1B, PTK2B, CRIPT,
ABR, BAIAP2, INA, TNIK, DLG3, SNX1, SYNGAP1, IQSEC1, PRR7, CASK, GRIP2, SH3GL3, DNM2, NR3C1, CDKL5, GRID2IP, DICER1, SH3GL1, FABP5, FYN, NOS1, MMP9, PSD, USP6, ARHGEF2

Gene list: postsynaptic density, intracellular component
